Set: Microcysts
Species: Homo sapiens
Database: Harmonizome dataset DisGeNET Gene-Disease Associations
Link: https://www.disgenet.org/browser/0/1/0/C1513269
Set type: disease
Association: gene-disease associations curated from genetic association studies
Measurement: genetic association by data aggregation from genome-wide association and other genetic association studies

Genes (12):
- KRT12 (keratin 12)
- MMD (monocyte to macrophage differentiation associated)
- MLYCD (malonyl-CoA decarboxylase)
- KRT3 (keratin 3)
- SS18 (SS18 subunit of BAF chromatin remodeling complex)
- TIMP1 (TIMP metallopeptidase inhibitor 1)
- COL5A1 (collagen type V alpha 1 chain)
- AQP2 (aquaporin 2)
- ST3GAL4 (ST3 beta-galactoside alpha-2,3-sialyltransferase 4)
- MUC1 (mucin 1, cell surface associated)
- MEF2C (myocyte enhancer factor 2C)
- TNC (tenascin C)
